GO term: transcription initiation at mitochondrial promoter
Species: Homo sapiens
Database: Gene Ontology annotations
Description: A transcription initiation process that takes place at a promoter on the mitochondrial chromosome.
Identifier: GO:0006391
Synonyms: transcription initiation from mitochondrial promoter
Parent terms: is a mitochondrial RNA metabolic process; is a DNA-templated transcription initiation; part of mitochondrial transcription
Aspect: biological process
Evidence codes: IBA biological aspect of ancestor; IDA direct assay

Genes annotated directly (4):
- TFAM (transcription factor A, mitochondrial): involved in, IDA PMID:20410300; IDA PMID:29149603; IBA
- TFB2M (transcription factor B2, mitochondrial): involved in, IDA PMID:20410300; IDA PMID:29149603; IBA
- POLRMT (RNA polymerase mitochondrial): involved in, IDA PMID:29149603
- TFB1M (transcription factor B1, mitochondrial): involved in, IBA

Complexes and other annotated entities (1):
- Mitochondrial transcription initiation complex: involved in, IDA PMID:29149603
